Organism: Saccharomyces cerevisiae
Source: YeastEnrichr library GO Molecular Function 2018
Set type: genes annotated to a Gene Ontology molecular function

Genes (23):
ATP1, ATP14, ATP15, ATP16, ATP17, ATP18, ATP19, ATP2, ATP20, ATP3, ATP4, ATP5, ATP6, ATP7, ATP8, CCC2, ENA1, ENA2, OLI1, PCA1, PMC1, PMR1, TIM11

Gene set: cation-transporting ATPase activity (GO:0019829)
